# LYL1 (LYL1 basic helix-loop-helix family member) (part 5 of 5)

Organism: Homo sapiens
Source: GTRD 20.06
Method: at least one ChIP-seq meta-cluster of the factor in the promoter, -1000 to +100 bp from the transcription start site

Bound genes, continued:
RNVU1-2A RNVU1-3 RNY1 RNY3 RNY3P11 RNY4 RNY4P14 RO60 ROBO1 ROBO3 ROBO4 ROCK1 ROCK2 ROGDI ROMO1 ROPN1L ROR1-AS1 ROR2 RORA-AS1 RP9 RPA2 RPAIN RPAP2 RPAP3 RPE
RPF1 RPF2 RPGR RPGRIP1 RPGRIP1L RPL10A RPL10AP4 RPL11 RPL12 RPL13AP17 RPL13P RPL13P5 RPL17 RPL17-C18orf32 RPL17P33 RPL17P41 RPL19 RPL21 RPL21P37 RPL21P7 RPL21P76 RPL21P78 RPL22 RPL22L1 RPL23
RPL23A RPL23AP29 RPL23AP65 RPL23AP72 RPL23AP79 RPL24 RPL24P2 RPL26 RPL26P5 RPL27 RPL27A RPL27P10 RPL29 RPL3 RPL30P1 RPL30P12 RPL31 RPL31P11 RPL31P15 RPL31P29 RPL31P32 RPL31P46 RPL31P57 RPL31P9 RPL34
RPL34-DT RPL35 RPL35A RPL35P6 RPL36 RPL36AL RPL36AP35 RPL36P20 RPL37 RPL37A RPL37A-DT RPL37P9 RPL38 RPL39L RPL4 RPL41 RPL5 RPL5P14 RPL6 RPL6P25 RPL7 RPL7AP31 RPL7AP44 RPL7AP47 RPL7AP51
RPL7AP83 RPL7L1 RPL7L1P2 RPL7L1P21 RPL8 RPL9 RPL9P16 RPL9P17 RPL9P28 RPLP1 RPLP1P10 RPLP2 RPLP2P4 RPN1 RPN2 RPP25L RPP30 RPP38 RPP38-DT RPRD1A RPRD2 RPS10 RPS10-NUDT3 RPS10P3 RPS11P4
RPS13 RPS15 RPS15AP1 RPS15AP23 RPS15AP29 RPS15AP34 RPS16 RPS17 RPS17P1 RPS17P15 RPS17P6 RPS18 RPS18P1 RPS19 RPS19BP1 RPS2 RPS20 RPS23 RPS25 RPS26 RPS26P9 RPS27 RPS27A RPS27L RPS28
RPS29 RPS2P21 RPS2P24 RPS3 RPS3A RPS3AP30 RPS4X RPS4XP1 RPS4XP11 RPS4XP16 RPS5 RPS6 RPS6KA1 RPS6KA2 RPS6KA4 RPS6KA5 RPS6KB2 RPS7 RPS7P1 RPS8 RPS9 RPSAP31 RPSAP46 RPSAP6 RPSAP74
RPTOR RPUSD3 RPUSD4 RRAGA RRAGC-DT RRAGD RRAS RRBP1 RREB1 RRM1 RRM2 RRM2B RRN3P1 RRP12 RRP15 RRP7A RRP7BP RRP8 RRP9 RRS1 RRS1-DT RSAD1 RSAD2 RSBN1 RSBN1L
RSF1 RSKR RSL24D1 RSPH1 RSPH1-DT RSPO3 RSRC1 RSRC2 RSRP1 RSU1 RTCA RTEL1 RTEL1-TNFRSF6B RTF1 RTF2 RTKN RTKN2 RTL10 RTL5 RTN4 RTN4R RTN4RL2 RTRAF RTTN RUBCN
RUBCNL RUFY1 RUFY2 RUFY3 RUNDC1 RUNX3 RUSC1 RUSC1-AS1 RUSC2 RUSF1 RUVBL1 RUVBL1-AS1 RUVBL2 RWDD1 RWDD2A RWDD2B RWDD3 RWDD3-DT RWDD4 RXFP1 RXFP4 RXRA RXYLT1 RYK RYR3
S100A11 S100A12 S100A16 S100A2 S100A3 S100A4 S100A5 S100A8 S100A9 S100PBP S100Z S1PR2 S1PR4 SAA1 SAAL1 SACK1A SACK1A-AS1 SACK1F SACK1G SAE1 SAFB SAFB2 SAMD11 SAMD12 SAMD13
SAMD3 SAMD4A SAMD4B SAMD8 SAMM50 SAMSN1 SAMSN1-AS1 SANBR SAP130 SAP18 SAP30BP SAP30L SAR1A SAR1B SARM1 SARS1 SARS2 SART1 SASH1 SASH3 SATB1 SATB2 SATB2-AS1 SAV1 SAXO2
SAXO5 SAXO6 SAYSD1 SBDS SBF2 SBF2-AS1 SBNO1 SBNO1-AS1 SBNO2 SC5D SCAANT1 SCAF1 SCAF11 SCAI SCAMP1 SCAMP3 SCAMP4 SCAMP5 SCAP SCAPER SCARA3 SCARB1 SCARF1 SCARNA13 SCARNA16
SCARNA17 SCARNA8 SCART1 SCAT1 SCAT8 SCCPDH SCD SCD5 SCFD1 SCFD2 SCG5 SCGN SCLT1 SCLY SCMH1 SCMH1-DT SCML2 SCML4 SCN1B SCN4B SCN8A SCNN1A SCO1 SCO2 SCP2
SCRIB SCRN1 SCRN2 SCRN3 SCTR SCUBE1-AS1 SCUBE2 SCYL2 SCYL3 SDAD1 SDC1 SDC2 SDC3 SDCBP SDCBP2-AS1 SDCCAG8 SDE2 SDF2 SDF4 SDHA SDHAF1 SDHAF2 SDHAF3 SDHAF4 SDHC
SDHD SDR39U1 SDS SDSL SEC11A SEC11C SEC13 SEC14L1 SEC14L2 SEC1P SEC22A SEC22B SEC22C SEC23A-AS1 SEC23IP SEC24B SEC24B-AS1 SEC24C SEC24D SEC31A SEC31B SEC61A1 SEC61A2 SEC61B SEC61G
SEC62 SECISBP2 SECISBP2L SECTM1 SEH1L SEL1L SEL1L2 SEL1L3 SELENBP1 SELENOF SELENOH SELENOI SELENOK SELENON SELENOOLP SELENOS SELENOW SELPLG SEMA3B SEMA3D SEMA3F SEMA4A SEMA4B SEMA4C SEMA4D
SEMA4F SEMA5A SEMA5B SEMA6A SEMA6B SEMA7A SEMG1 SENCR SENP1 SENP2 SENP5 SENP6 SENP7 SENP8 SEPHS1 SEPTIN1 SEPTIN10 SEPTIN11 SEPTIN2 SEPTIN3 SEPTIN4 SEPTIN5 SEPTIN7 SEPTIN7-DT SEPTIN7P12
SEPTIN7P13 SEPTIN7P9 SEPTIN8 SEPTIN9 SEPTIN9-DT SERGEF SERHL2 SERINC1 SERINC2 SERP1 SERPINA2 SERPINA5 SERPINB1 SERPINB3 SERPINB4 SERPINB6 SERPINB8 SERPINB9 SERPINE1 SERPINE2 SERPINF1 SERPINH1 SERPINI1 SERTAD2 SERTAD3
SESN1 SESN2 SESTD1 SETBP1 SETD1A SETD1B SETD2 SETD3 SETD4 SETD5 SETD6 SETD9 SETDB1 SETDB2 SETX SEZ6 SEZ6L SF1 SF3A2 SF3A3 SF3B1 SF3B2 SF3B3 SF3B4 SF3B5
SF3B6 SFI1 SFMBT2 SFPQ SFR1 SFRP4 SFSWAP SFT2D1 SFT2D3 SFTA2 SFTPC SFTPD SFXN1 SFXN2 SFXN4 SFXN5 SGCB SGF29 SGIP1 SGK1 SGK3 SGMS2 SGO1 SGO1P1 SGO2
SGPL1 SGSM3 SGTA SGTB SH2B1 SH2B2 SH2B3 SH2D2A SH2D3C SH2D5 SH2D7 SH3BGR SH3BGRL2 SH3BGRL3 SH3BP1 SH3BP2 SH3BP5L SH3GL1 SH3GLB2 SH3KBP1 SH3PXD2A-AS1 SH3RF1 SH3RF2 SH3RF3 SH3TC1
SH3TC2-DT SH3YL1 SHANK2 SHARPIN SHB SHC1 SHC4 SHD SHF SHH SHISA2 SHISA5 SHISA7 SHLD1 SHLD2 SHLD3 SHMT2 SHOC2 SHOX2 SHQ1 SHROOM2 SHROOM3 SIAE SIAH1 SIAH2
SIGIRR SIGLEC10 SIGLEC12 SIGLEC15 SIGLEC16 SIGLEC17P SIGLEC6 SIGLEC8 SIGLECL1 SIGMAR1 SIK2 SIK3 SIKE1 SIL1 SIN3A SIN3B SINHCAF SIPA1 SIPA1L1 SIPA1L2 SIPA1L3 SIRAL1 SIRAL2 SIRPB1 SIRPB2
SIRPB3P SIRPG SIRT1 SIRT2 SIRT3 SIRT6 SIRT7 SIVA1 SIX5 SKA1 SKA2 SKA3 SKAP2 SKIC2 SKIC3 SKIC8 SKIDA1 SKIL SKP1 SLA SLA2 SLAIN1 SLAIN2 SLAMF1 SLAMF7
SLAMF8 SLC10A1 SLC10A7 SLC11A1 SLC11A2 SLC12A2 SLC12A2-DT SLC12A5 SLC12A5-AS1 SLC12A6 SLC12A7 SLC12A9 SLC12A9-AS1 SLC14A1 SLC14A2 SLC15A2 SLC15A3 SLC16A1 SLC16A10 SLC16A11 SLC16A3 SLC16A5 SLC16A6 SLC16A7 SLC17A5
SLC17A9 SLC18A2-AS1 SLC18B1 SLC19A1 SLC19A2 SLC1A2 SLC1A3 SLC1A3-AS1 SLC1A4 SLC1A5 SLC1A7 SLC20A1 SLC20A2 SLC22A14 SLC22A15 SLC22A20P SLC22A23 SLC22A4 SLC22A5 SLC22A9 SLC23A2 SLC24A1 SLC24A4 SLC24A5 SLC25A10
SLC25A11 SLC25A12 SLC25A15 SLC25A16 SLC25A18 SLC25A19 SLC25A21 SLC25A22 SLC25A24 SLC25A25 SLC25A28 SLC25A29 SLC25A3 SLC25A30 SLC25A32 SLC25A33 SLC25A35 SLC25A36 SLC25A37 SLC25A38 SLC25A39 SLC25A44 SLC25A45 SLC25A46 SLC25A6
SLC26A11 SLC26A2 SLC26A4 SLC26A7 SLC26A9 SLC27A1 SLC27A2 SLC27A3 SLC27A4 SLC27A5 SLC27A6 SLC28A3 SLC29A1 SLC29A2 SLC2A1 SLC2A1-DT SLC2A11 SLC2A14 SLC2A2 SLC2A3 SLC2A4RG SLC2A5 SLC2A9 SLC2A9-AS1 SLC30A1
SLC30A10 SLC30A5 SLC30A6 SLC30A6-DT SLC30A7 SLC30A9 SLC31A1 SLC31A2 SLC33A1 SLC33A2 SLC34A1 SLC35A3 SLC35A4 SLC35B1 SLC35B3 SLC35B4 SLC35C1 SLC35D4 SLC35E1 SLC35E3 SLC35F1 SLC35F2 SLC35F3 SLC35F5 SLC35H1
SLC36A1 SLC36A3 SLC36A4 SLC37A2 SLC37A3 SLC37A4 SLC38A1 SLC38A10 SLC38A2 SLC38A4-AS1 SLC38A6 SLC38A7 SLC38A9 SLC39A11 SLC39A12-AS1 SLC39A13 SLC39A14 SLC39A3 SLC39A4 SLC39A6 SLC39A7 SLC39A8 SLC3A2 SLC40A1 SLC41A2
SLC41A3 SLC41A3-AS1 SLC43A2 SLC43A3 SLC44A1 SLC44A2 SLC44A3 SLC44A3-AS1 SLC45A4 SLC47A1 SLC48A1 SLC49A4 SLC4A11 SLC4A1AP SLC4A2 SLC4A4 SLC4A8 SLC50A1 SLC52A3 SLC5A1 SLC5A5 SLC5A6 SLC60A1 SLC60A2 SLC60A2-DT
SLC61A1 SLC66A2 SLC66A3 SLC67A1 SLC67A2 SLC6A6 SLC71A1 SLC75A1 SLC7A1 SLC7A11 SLC7A5 SLC7A6 SLC7A6OS SLC7A7 SLC7A8 SLC8A1 SLC8A3 SLC9A1 SLC9A3 SLC9A5 SLC9B1 SLC9B2 SLCO2B1 SLCO3A1 SLCO4A1
SLCO4C1 SLCO5A1 SLCO5A1-AS1 SLF1 SLF2 SLFN12L SLFN13 SLFN5 SLIRP SLIRP-OT1 SLK SLPI SLTM SLU7 SLX4 SLX4IP SMAD1 SMAD2 SMAD3 SMAD5 SMAD6 SMAD7 SMAD9 SMAP1 SMAP2
SMARCA2 SMARCA4 SMARCA5 SMARCAD1 SMARCAD1-DT SMARCAL1 SMARCC1 SMARCC2 SMARCD2 SMARCD3 SMARCE1 SMC1A SMC2 SMC3 SMC4P1 SMC6 SMCHD1 SMCR8 SMDT1 SMG1P3 SMG5 SMG6 SMG7 SMG7-AS1 SMG8
SMIM10 SMIM13 SMIM14 SMIM14-DT SMIM15 SMIM19 SMIM2-AS1 SMIM21 SMIM24 SMIM26 SMIM29 SMIM35 SMIM5 SMNDC1 SMPD1 SMPD2 SMPD4 SMTN SMU1 SMUG1 SMURF1 SMURF2 SMYD2 SMYD3 SNAI1
SNAI2 SNAP23 SNAP25-AS1 SNAP29 SNAP47 SNAPC1 SNAPC2 SNAPC3 SNAPC5 SNAPIN SND1 SNF8 SNHG1 SNHG10 SNHG11 SNHG12 SNHG15 SNHG16 SNHG17 SNHG20 SNHG21 SNHG28 SNHG3 SNHG31 SNHG4
SNHG5 SNHG8 SNORA13 SNORA16A SNORA20B SNORA21 SNORA24 SNORA40B SNORA44 SNORA48 SNORA49 SNORA61 SNORA78 SNORA9 SNORD114-26 SNORD114-27 SNORD118 SNORD12C SNORD15A SNORD23 SNORD25 SNORD26 SNORD27 SNORD28 SNORD38A
SNORD38B SNORD3J SNORD3P1 SNORD42B SNORD43 SNORD46 SNORD50B SNORD54 SNORD55 SNORD58A SNORD58B SNORD59A SNORD63 SNORD70 SNORD84 SNRK SNRNP200 SNRNP25 SNRNP27 SNRNP35 SNRNP48 SNRNP70 SNRPA SNRPA1 SNRPA1-DT
SNRPB SNRPB2 SNRPD1 SNRPD2 SNRPD3 SNRPE SNTB2 SNTG2 SNU13 SNUPN SNW1 SNX1 SNX10 SNX10-AS1 SNX11 SNX12 SNX14 SNX16 SNX18 SNX19 SNX20 SNX21 SNX24 SNX25 SNX27
SNX3 SNX30 SNX30-DT SNX33 SNX5 SNX6 SNX9 SOAT1 SOCS2 SOCS3 SOCS3-DT SOCS4 SOCS5P2 SOCS5P5 SOCS6 SOD2 SOD2P1 SON SORBS1 SORBS2 SORBS3 SORD2P SORL1 SOS1 SOWAHA
SOWAHC SOX12 SOX2-OT SOX5 SOX5-AS1 SOX6 SOX7-AS1 SP100 SP110 SP2 SP3 SP4 SP6 SP7 SPA17 SPACA6 SPAG1 SPAG16 SPAG17 SPAG4 SPAG5 SPAG6 SPAG8 SPAG9 SPAM1
SPARC SPAST SPATA13 SPATA13-AS1 SPATA2 SPATA20 SPATA24 SPATA2L SPATA31G1 SPATA33 SPATA4 SPATC1 SPATS2L SPC25 SPCS2 SPDL1 SPDYA SPDYC SPECC1 SPECC1L SPECC1L-ADORA2A SPEF2 SPESP1 SPG21 SPHK1
SPI1 SPICE1 SPICP4 SPICP5 SPIN2B SPIN4 SPINK2 SPINK4 SPINT1 SPINT1-AS1 SPINT2 SPMAP2L SPMIP4 SPN SPNS3 SPOCK2 SPON2 SPOP SPP1 SPPL2A SPPL2B SPPL3 SPR SPRED2 SPRING1
SPRTN SPRY1 SPRY2 SPRY4 SPRYD4 SPSB1 SPSB3 SPTA1 SPTAN1 SPTB SPTBN1 SPTBN4 SPTBN5 SPTLC1 SPTLC2 SPTY2D1 SQLE SQLE-DT SQOR SQSTM1 SRA1 SRBD1 SRC SRCAP SRCAP-AS1
SRCIN1 SRD5A1 SRD5A3 SRD5A3-AS1 SREBF2 SREK1IP1 SRFBP1 SRGAP1 SRGAP3 SRGN SRI SRI-AS1 SRM SRP14 SRP14-DT SRP19 SRP68 SRP72 SRP72P2 SRPK1 SRPK2 SRPK3 SRPRA SRPRB SRPX
SRRD SRRM1 SRRM2 SRRM3 SRRM5 SRRT SRSF10 SRSF11 SRSF2 SRSF3 SRSF4 SRSF5 SRSF6 SRSF7 SRSF9 SRXN1 SS18 SS18L2 SSB SSBP1 SSBP3 SSC5D SSH1 SSH2 SSH3
SSNA1 SSPOP SSR1 SSR3 SSTR5-AS1 SSU72 ST13 ST20 ST3GAL1 ST3GAL2 ST3GAL3 ST3GAL4 ST3GAL5 ST3GAL6 ST6GAL1 ST6GALNAC3 ST6GALNAC6 ST7-OT4 ST7L ST8SIA1 ST8SIA4 ST8SIA5-DT STAB1 STAB2 STAG1
STAG1-DT STAG2 STAG3L3 STAG3L4 STAG3L5P STAM STAM-DT STAM2 STAMBP STAMBPL1 STAP1 STAP2 STARD10 STARD13 STARD3 STARD3NL STARD6 STARD7 STAT1 STAT2 STAT3 STAT4 STAT5B STAT6 STAU2
STBD1 STC2 STEAP1B-AS1 STEAP2 STEAP2-AS1 STEAP3 STEAP4 STIL STIM1 STIM1-AS1 STIM2 STIM2-AS1 STIMATE STIMATE-MUSTN1 STING1 STIP1 STK10 STK11 STK11IP STK16 STK17A STK17B STK24 STK31 STK32B
STK32C STK35 STK38 STK38L STK4 STK4-DT STK40 STKLD1 STMN1 STMN3 STMP1 STN1 STOM STOML1 STOML2 STON1 STOX1 STPG2 STPG4 STRADA STRADB STRN STRN3 STRN4 STT3A-AS1
STT3B STX10 STX12 STX18 STX18-AS1 STX1A STX3 STX4 STX7 STXBP1 STXBP3 STXBP5 STXBP5-AS1 STXBP5L STYK1 STYXL2 SUB1 SUCLG1 SUCO SUDS3 SUGCT SUGP1 SUGT1 SUGT1-DT SUGT1P3
SUGT1P4-STRA6LP SUGT1P4-STRA6LP-CCDC180 SULF2 SULT1B1 SULT1C2 SUMF2 SUMO1 SUMO2P12 SUN2 SUPT20H SUPT3H SUPT4H1 SUPT5H SUPT6H SUPT7L SUPV3L1 SURF1 SURF2 SURF4 SURF6 SUSD1 SUSD6 SV2A SV2B SV2C
SVBP SVIL SVIL-AS1 SVIP SVOP SVOPL SWAP70 SWSAP1 SWT1 SYAP1 SYCE1L SYCP2 SYF2 SYK SYMPK SYN1 SYN3 SYNCRIP SYNDIG1L SYNE1 SYNE2 SYNE3-AS1 SYNGAP1 SYNGR1 SYNGR2
SYNGR4 SYNJ1 SYNJ2 SYNJ2BP SYNJ2BP-COX16 SYNM SYNPO SYNPR SYNRG SYP SYPL1 SYS1 SYS1-DBNDD2 SYT15 SYT17 SYT5 SYT6 SYT7 SYT9-AS1 SYTL1 SYTL2 SYTL3 SYVN1 SZRD1 SZT2
TAB2 TAB2-AS1 TAC4 TACC1 TACC2 TACC3 TACO1 TACR2 TADA1 TADA2A TADA2B TADA3 TAF1 TAF10 TAF11 TAF12 TAF13 TAF15 TAF1B TAF1C TAF1D TAF2 TAF3 TAF5L TAF6L
TAF8 TAF9 TAFA2 TAFA4 TAFAZZIN TAGAP TAGLN2 TAL1 TANC1 TANC2 TANGO2 TANGO6 TANK TAOK1 TAOK3 TAPBPL TARBP1 TARBP2 TARDBP TARM1 TARS2 TARS3 TAS2R1 TASL TASOR
TASOR2 TAT-AS1 TATDN1 TATDN2 TATDN3 TAX1BP1 TAX1BP1-AS1 TBATA TBC1D1 TBC1D10A TBC1D10C TBC1D12 TBC1D13 TBC1D14 TBC1D15 TBC1D16 TBC1D17 TBC1D19 TBC1D2 TBC1D22A TBC1D22B TBC1D2B TBC1D30 TBC1D31 TBC1D32
TBC1D4 TBC1D5 TBC1D8 TBC1D8-AS1 TBC1D9 TBCA TBCB TBCC TBCCD1 TBCD TBCK TBILA TBKBP1 TBL1X TBL1XR1 TBL2 TBL3 TBP TBPL1 TBR1 TBX15 TBX19 TBX21 TBX6 TBXAS1
TC2N TCAF1 TCAIM TCAM1P TCEA1 TCEA2 TCEANC TCEANC2 TCERG1 TCF12 TCF19 TCF24 TCF25 TCF3 TCF4 TCF7L1 TCF7L2 TCHP TCIRG1 TCN1 TCN2 TCP1 TCP11L1 TCP11L2 TCTA
TCTN1 TDG TDP1 TDP2 TDRD3 TDRD5 TDRD9 TDRKH TDRKH-AS1 TEAD3 TEAD4 TEC TECPR1 TECR TEDC1 TEDC2 TEDC2-AS1 TEF TEFM TEKT4 Telomerase-vert TEN1 TEN1-CDK3 TENM3 TENT2
TENT4A TENT4B TENT5A TENT5C-DT TEP1 TEPSIN TERC TERF2 TERT TES TESC TESMIN TESPA1 TET1 TET3 TEX10 TEX14 TEX19 TEX2 TEX22 TEX264 TEX38 TEX41 TEX52 TF
TFAM TFAP2E-AS1 TFAP4 TFCP2 TFDP1 TFE3 TFEB TFEC TFG TFIP11 TFIP11-DT TFPI TFPT TFRC TG TGDS TGFA TGFB1 TGFBR1 TGFBR2 TGFBR3 TGFBR3L TGFBRAP1 TGIF1 TGIF2
TGIF2-RAB5IF TGM2 TGM5 TGOLN2 TGS1 THADA THAP1 THAP11 THAP12 THAP12P3 THAP5 THAP6 THAP7 THAP7-AS1 THAP8 THBD THBS1 THBS3-AS1 THBS4 THEM6 THG1L THOC1 THOC7 THRAP3 THSD1
THSD7B THTPA THUMPD1 THUMPD3 THUMPD3-AS1 THYN1 TIA1 TIAL1 TIAM2 TICAM1 TICAM2 TICRR TIE1 TIFA TIFAB TIGAR TIGD1 TIGD2 TIGD3 TIGD4 TIGD5 TIGD6 TILRLS TIMM10 TIMM10B
TIMM17A TIMM17B TIMM21 TIMM23B TIMM29 TIMM44 TIMM8A TIMM8B TIMM9 TIMMDC1 TIMP1 TIMP2 TIMP3 TINF2 TIPARP TIPE1 TIPE3 TIPIN TIPRL TIRAP TJP2 TJP3 TK1 TK2 TKFC
TKT TLCD1 TLCD3B TLDC2 TLE1 TLE2 TLE3 TLE4 TLE5 TLK1 TLK2 TLL2 TLN2 TLNRD1 TLR1 TLR6 TLR9 TM2D1 TM2D2 TM2D3 TM4SF1 TM4SF1-AS1 TM4SF4 TM6SF1 TM7SF3
TM9SF1 TM9SF2 TM9SF3 TM9SF4 TMA7 TMA7B TMBIM1 TMBIM4 TMBIM6 TMC6 TMC8 TMCC1 TMCC1-DT TMCC2 TMCO1 TMCO2 TMCO4 TMCO6 TMED1 TMED7 TMED7-TICAM2 TMED9 TMEM100 TMEM105 TMEM106A
TMEM106C TMEM109-DT TMEM11 TMEM116 TMEM119 TMEM123 TMEM123-DT TMEM126A TMEM127 TMEM128 TMEM131 TMEM131L TMEM138 TMEM143 TMEM144 TMEM145 TMEM147 TMEM147-AS1 TMEM14A TMEM14B TMEM14B-DT TMEM14C TMEM154 TMEM160 TMEM161A
TMEM161B TMEM161B-DT TMEM164 TMEM165 TMEM167B TMEM168 TMEM176A TMEM176B TMEM177 TMEM18 TMEM18-DT TMEM182 TMEM183A TMEM183AP5 TMEM184B TMEM184C TMEM185B TMEM187 TMEM192 TMEM198 TMEM198B TMEM200B TMEM201 TMEM205 TMEM208
TMEM209 TMEM216 TMEM217 TMEM218 TMEM219 TMEM221 TMEM222 TMEM223 TMEM229B TMEM230 TMEM232 TMEM235 TMEM236 TMEM237 TMEM242 TMEM243 TMEM248 TMEM250 TMEM252 TMEM255B TMEM260 TMEM263 TMEM263-DT TMEM267 TMEM272
TMEM273 TMEM30A-DT TMEM30CP TMEM33 TMEM35B TMEM38B TMEM39A TMEM39B TMEM41B TMEM43 TMEM44 TMEM45A TMEM50A TMEM50B TMEM52 TMEM52B TMEM59 TMEM60 TMEM62 TMEM63A TMEM63B TMEM64 TMEM65 TMEM67 TMEM68
TMEM69 TMEM70 TMEM71 TMEM78 TMEM80 TMEM87A TMEM87B TMEM9 TMEM91 TMEM92 TMEM94 TMEM97 TMEM9B TMIGD1 TMIGD2 TMIGD3 TMOD1 TMOD2 TMOD3 TMPO TMPO-AS1 TMPOP2 TMPPE TMPRSS15 TMPRSS3
TMSB10 TMSB4X TMT1A TMT1B TMTC1 TMTC3 TMUB1 TMX1 TMX2 TMX2-CTNND1 TMX3 TMX4 TNC TNF TNFAIP1 TNFAIP8 TNFRSF10A TNFRSF10A-DT TNFRSF10B TNFRSF10B-AS1 TNFRSF10C TNFRSF10D TNFRSF11B TNFRSF13C TNFRSF14
TNFRSF18 TNFRSF19 TNFRSF1A TNFRSF25 TNFRSF4 TNFSF11 TNFSF13 TNFSF13B TNFSF14 TNFSF4 TNFSF8 TNFSF9 TNIK TNIP1 TNIP2 TNIP3 TNK2 TNKS TNKS2 TNKS2-DT TNNI2 TNNT2 TNPO1 TNPO2 TNPO3
TNPO3P1 TNRC18 TNRC6A TNRC6B TNRC6C TNS2 TNS2-AS1 TNS3 TNS4 TOB1 TOB1-AS1 TOB2 TOE1 TOGARAM1 TOLLIP TOLLIP-DT TOM1L1 TOM1L2 TOMM20L TOMM22 TOMM34 TOMM40 TOMM40L TOMM5 TOMM7
TOMM70 TONSL TOP1MT TOP2B TOP3A TOP3B TOP6BL TOPBP1 TOR1A TOR1AIP1 TOR1AIP2 TOR2A TOR3A TOR4A TOX TOX-DT TOX4 TP53BP1 TP53BP2 TP53I11 TP53I13 TP53INP1 TP53INP2 TP53TG1 TPBG
TPCN1 TPD52 TPD52L1 TPD52L2 TPGS1 TPGS2 TPH1 TPH2 TPI1 TPI1P2 TPK1 TPM1 TPM3 TPM4 TPMT TPP2 TPPP2 TPR TPRG1 TPRKB TPST2 TPT1 TPT1P3 TPT1P5 TPTE2-AS1
TRA2A TRA2B TRABD TRAF1 TRAF2 TRAF3IP2 TRAF3IP2-AS1 TRAF3IP3 TRAF4 TRAF6 TRAFD1 TRAIP TRAJ17 TRAJ23 TRAJ44 TRAJ7 TRAK1 TRAK2 TRAM1 TRANK1 TRAP1 TRAPPC10 TRAPPC11 TRAPPC12 TRAPPC13
TRAPPC2 TRAPPC2B TRAPPC4 TRAPPC5 TRAPPC6B TRAPPC8 TRAPPC9 TRAV11 TRAV12-3 TRAV14DV4 TRAV30 TRAV32 TRAV41 TRAV5 TRAV8-1 TRBC2 TRBV13 TRBV16 TRBV2 TRBV24OR9-2 TRBV25-1 TRBV27 TRBV4-1 TRBV7-3 TRBV8-1
TRBVB TRD-AS1 TRDD3 TRDMT1 TRDN-AS1 TRDV2 TREH TREM1 TREM2 TREML1 TREML2 TRERF1 TRG-AS1 TRGJP1 TRGJP2 TRGV1 TRIAP1 TRIB1 TRIB3 TRIM11 TRIM13 TRIM15 TRIM2 TRIM22 TRIM23
TRIM25 TRIM26 TRIM27 TRIM33 TRIM35 TRIM37 TRIM38 TRIM4 TRIM40 TRIM41 TRIM44 TRIM47 TRIM52 TRIM56 TRIM61 TRIM65 TRIM69 TRIM71 TRIOBP TRIP10 TRIP11 TRIP12 TRIP13 TRIP4 TRIP6
TRIQK TRIR TRMT1 TRMT10A TRMT11 TRMT112 TRMT112P8 TRMT1L TRMT44 TRMT5 TRMT6 TRMT61B TRMU TRNAU1AP TRNT1 TRPC1 TRPC2 TRPC4AP TRPC5OS TRPC6P7 TRPM2 TRPM3 TRPS1 TRPT1 TRPV3
TSACC TSC1 TSC2 TSC22D1 TSC22D3 TSC22D4 TSEN2 TSEN34 TSEN54 TSFM TSG101 TSGA10 TSHZ3 TSKU TSKU-AS1 TSLIG1 TSLIG2 TSLIG3B TSLIG3C TSN TSNAX TSNAX-DISC1 TSNAX-DT TSNAXIP1 TSPAN1
TSPAN10 TSPAN13 TSPAN14 TSPAN17 TSPAN18 TSPAN18-AS1 TSPAN19 TSPAN31 TSPAN32 TSPAN4 TSPAN5 TSPAN7 TSPOAP1 TSPOAP1-AS1 TSPYL4 TSPYL6 TSR2 TSSC4 TSSK3 TSSK6 TSTD1 TSTD2 TTC1 TTC13 TTC14
TTC14-DT TTC16 TTC17 TTC21A TTC21B TTC22 TTC23 TTC28 TTC28-AS1 TTC29 TTC3 TTC31 TTC38 TTC39A TTC39C-AS1 TTC41P TTC5 TTC6 TTC7A TTC7B TTC9C TTF1 TTF2 TTI2 TTK
TTL TTLL1 TTLL10 TTLL12 TTLL13 TTLL4 TTLL5 TTN TTPA TTR TTYH1 TTYH2 TTYH3 TUBA1A TUBA1B TUBA1C TUBA4A TUBA4B TUBAP15 TUBB TUBB2A TUBB3 TUBB4B TUBB6 TUBB8
TUBE1 TUBGCP2 TUBGCP3 TUBGCP5 TUBGCP6 TUFM TUFT1 TULP3 TULP4 TUSC2 TUT1 TUT7 TWF1 TWF2-DT TWNK TXLNA TXLNG TXNDC11 TXNDC12 TXNDC15 TXNDC16 TXNDC17 TXNDC9 TXNIP TXNL1
TXNL4A TXNRD1 TXNRD2 TXNRD3 TYRO3 TYSND1 TYW1 TYW2 TYW3 TYW5 U2AF1L4 U2AF2 U2SURP U2SURP-AS1 U62317.1 UACA UAP1 UBA3 UBA52 UBA6 UBA6-DT UBA7 UBAC2 UBAC2-AS1 UBALD2
UBAP1L UBAP2L UBASH3A UBASH3B UBB UBC UBE2B UBE2C UBE2D1 UBE2D2 UBE2D3 UBE2D4 UBE2E1 UBE2E3 UBE2G2 UBE2H UBE2J2 UBE2L3 UBE2L5 UBE2M UBE2O UBE2Q1 UBE2Q2P1 UBE2R2 UBE2S
UBE2T UBE2V1 UBE2V1P4 UBE2V1P6 UBE2V2 UBE2W UBE2Z UBE3B UBE3C UBE4A UBE4B UBFD1 UBIAD1 UBL5 UBL7 UBL7-DT UBLCP1 UBN2 UBOX5 UBQLN4 UBR1 UBR2 UBR3 UBR4 UBR7
UBTD1 UBTD2 UBTF UBXN1 UBXN10 UBXN2A UBXN2B UBXN6 UBXN7 UBXN8 UCHL3 UCHL5 UCK2 UCKL1 UCN2 UCN3 UCP2 UEVLD UFD1 UFD1-AS1 UFL1 UFSP1 UFSP2 UGCG UGP2
UHMK1 UHRF2 UIMC1 ULK3 ULK4 UMLILO UMODL1 UMPS UNC119 UNC119B UNC13B UNC13D UNC45A UNC50 UNC5B UNC93B1 UNG UNK UPF3A UPK1B UPP1 UPP2 UQCC1 UQCC3 UQCC6
UQCR10 UQCR11 UQCRB UQCRB-AS1 UQCRC1 UQCRH UQCRHP4 URB1 URB2 URGCP UROD UROS USB1 USE1 USF1 USF3 USO1 USP10 USP13 USP14 USP15 USP16 USP2 USP2-AS1 USP20
USP21 USP22 USP24 USP25 USP28 USP3 USP3-AS1 USP30 USP32 USP33 USP34 USP35 USP36 USP38 USP38-DT USP39 USP4 USP40 USP42 USP43 USP46 USP49 USP50 USP53 USP54
USP6NL USP7 USP8 USP9X USPL1 UST UTP11 UTP15 UTP18 UTP25 UTP3 UTP4 UTP6 UTRN UTS2B UVSSA UXS1 UXT UXT-AS1 VAC14 VAMP1 VAMP2 VAMP3 VAMP4 VAMP5
VAMP7 VAMP8 VANGL1 VAPA VARS1 VARS2 VASH1 VASP VAT1 VAV1 VAV2 VAV3 VCL VCP VCPKMT VDAC2 VDR VEGFA VEPH1 VEZF1 VEZT VGLL4 VHL VILL VIM
VIM-AS1 VIPAS39 VIPR1 VIRMA VIRMA-DT VKORC1L1 VLDLR-AS1 VMA22 VMAC VMP1 VN1R83P VOPP1 VPS13A VPS13A-AS1 VPS13B VPS13B-DT VPS13C VPS13D VPS18 VPS25 VPS26A VPS26C VPS28 VPS29 VPS33B
VPS33B-DT VPS35L VPS36 VPS37B VPS37C VPS37D VPS41 VPS45 VPS4B VPS51 VPS52 VPS53 VPS72 VPS8 VPS9D1 VRK3 VRTN VSIG10 VSIG10L VSIG2 VSTM1 VSTM2A-OT1 VSX1 VTA1 VTI1A
VTI1B VTRNA1-1 VWA1 VWA5A VWA8-AS1 VWCE VWDE WAC WAPL WAPL-DT WARS1 WARS1P1 WARS2-AS1 WAS WASF1 WASF2 WASHC3 WASHC4 WASHC5 WASL WASL-DT WBP1 WBP11 WBP2 WBP4
WDCP WDFY1 WDFY2 WDFY3 WDFY3-AS2 WDFY4 WDHD1 WDPCP WDR1 WDR11 WDR11-DT WDR12 WDR13 WDR17 WDR20 WDR25 WDR27 WDR31 WDR35 WDR35-DT WDR36 WDR37 WDR4 WDR41 WDR43
WDR45 WDR45B WDR5 WDR53 WDR54 WDR55 WDR5B WDR62 WDR7 WDR70 WDR73 WDR74 WDR75 WDR76 WDR82 WDR83 WDR83OS WDR87 WDR89 WDR91 WDR93 WDTC1 WEE1 WEE2-AS1 WHSC1L2P
WIF1 WIPF1 WIPF2 WIPI1 WIZ WNK2 WNT1 WNT10A WNT10B WNT2B WNT5A WNT5B WRAP53 WRNIP1 WSB2 WT1-AS WTAPP1 WWC3 WWOX-AS1 WWP1-AS1 WWP2 WWTR1 WWTR1-AS1 XCR1 XDH
XIAP XIRP2 XK XKR5 XKR9 XPA XPC XPNPEP1 XPNPEP3 XPO1 XPO6 XPOT XPOTP1 XRCC1 XRCC2 XRCC5 XRCC6 XRN2 XRRA1 XTBD1 XXYLT1 XXYLT1-AS1 XYLT1 YAE1 YAE1-DT
YAF2 YAP1 YAP1-DT YAP1P1 YARS1 YBEY YBX2 YBX3 YDJC YEATS2 YES1 YIF1B YIPF2 YIPF3 YIPF5 YIPF7 YJU2 YKT6 YME1L1 YOD1 YPEL3 YPEL3-DT YPEL5 YRDC YTHDC1
YTHDF1 YTHDF2 YTHDF3 YWHAB YWHAE YWHAG YWHAH YWHAQ YWHAZ YY1 YY1AP1 Y_RNA Z82173.1 Z82244.2 Z93930.3 Z97205.1 Z98752.4 Z99572.1 Z99774.1 Z99916.1 ZAN ZAR1L ZBED1 ZBED11 ZBED3
ZBED3-AS1 ZBED4 ZBED5 ZBED8 ZBED8L ZBTB1 ZBTB11 ZBTB12 ZBTB14 ZBTB16 ZBTB17 ZBTB18 ZBTB20 ZBTB21 ZBTB25 ZBTB26 ZBTB33 ZBTB35 ZBTB37 ZBTB39 ZBTB4 ZBTB44 ZBTB44-DT ZBTB45 ZBTB46
ZBTB47 ZBTB49 ZBTB5 ZBTB7A ZBTB7B ZBTB7C ZBTB9 ZC3H10 ZC3H12A ZC3H13 ZC3H14 ZC3H15 ZC3H18 ZC3H3 ZC3H4 ZC3H6 ZC3HAV1 ZC3HC1 ZC4H2 ZCCHC2 ZCCHC24 ZCCHC4 ZCCHC7 ZCCHC8 ZCCHC9
ZCRB1 ZDHHC11 ZDHHC11B ZDHHC12 ZDHHC13 ZDHHC14 ZDHHC15 ZDHHC16 ZDHHC17 ZDHHC18 ZDHHC2 ZDHHC20 ZDHHC23 ZDHHC24 ZDHHC4 ZDHHC4P1 ZDHHC5 ZDHHC6 ZDHHC8BP ZEB1 ZEB1-AS1 ZEB2 ZEB2-AS1 ZER1 ZFAND2A
ZFAND2A-DT ZFAND3 ZFAND3-DT ZFAND6 ZFAS1 ZFAT ZFAT-AS1 ZFHX2 ZFHX3-AS1 ZFHX4-AS1 ZFP1 ZFP2 ZFP30 ZFP36L1 ZFP37 ZFP41 ZFP57 ZFP64 ZFP69B ZFP90 ZFPL1 ZFPM2 ZFR ZFTRAF1 ZFX
ZFX-AS1 ZFYVE16 ZFYVE21 ZFYVE26 ZFYVE27 ZFYVE9 ZG16B ZGLP1 ZGPAT ZGRF1 ZHX1 ZHX1-C8orf76 ZHX3 ZKSCAN1 ZKSCAN2 ZKSCAN2-DT ZKSCAN3 ZKSCAN5 ZKSCAN7P1 ZKSCAN8 ZMAT2 ZMAT3 ZMAT5 ZMIZ1 ZMIZ2
ZMPSTE24 ZMYM1 ZMYM4 ZMYM5 ZMYM6 ZMYND11 ZMYND19 ZMYND8 ZNF101 ZNF106 ZNF112 ZNF114 ZNF12 ZNF124 ZNF133 ZNF138 ZNF143 ZNF143-AS1 ZNF146 ZNF148 ZNF16 ZNF160 ZNF165 ZNF17 ZNF175
ZNF180 ZNF181 ZNF184 ZNF185 ZNF19 ZNF195 ZNF2 ZNF200 ZNF205 ZNF212 ZNF213 ZNF213-AS1 ZNF217 ZNF219 ZNF221 ZNF222 ZNF225 ZNF225-AS1 ZNF227 ZNF23 ZNF230 ZNF230-DT ZNF234 ZNF24 ZNF248
ZNF25 ZNF25-DT ZNF250 ZNF251 ZNF256 ZNF260 ZNF263 ZNF266 ZNF268 ZNF271P ZNF273 ZNF276 ZNF277 ZNF280C ZNF280D ZNF281 ZNF282 ZNF286A ZNF292 ZNF3 ZNF30 ZNF302 ZNF311 ZNF317 ZNF318
ZNF321P ZNF326 ZNF329 ZNF331 ZNF333 ZNF334 ZNF335 ZNF337 ZNF337-AS1 ZNF33A ZNF34 ZNF341-AS1 ZNF343 ZNF346 ZNF354A ZNF354B ZNF367 ZNF383 ZNF384 ZNF385A ZNF385B ZNF391 ZNF394 ZNF395 ZNF396
ZNF397 ZNF398 ZNF407 ZNF407-AS1 ZNF408 ZNF41 ZNF410 ZNF425 ZNF426 ZNF426-DT ZNF430 ZNF431 ZNF433-AS1 ZNF436 ZNF436-AS1 ZNF438 ZNF442 ZNF446 ZNF45 ZNF451 ZNF460 ZNF460-AS1 ZNF473 ZNF474 ZNF475
ZNF48 ZNF484 ZNF485 ZNF487 ZNF490 ZNF496 ZNF497 ZNF502 ZNF503 ZNF503-AS1 ZNF503-AS2 ZNF510 ZNF511 ZNF511-PRAP1 ZNF512 ZNF513 ZNF514 ZNF516 ZNF516-DT ZNF517 ZNF518A ZNF518B ZNF519 ZNF524 ZNF529
ZNF529-AS1 ZNF532 ZNF536 ZNF546 ZNF547 ZNF548 ZNF549 ZNF550 ZNF554 ZNF555 ZNF557 ZNF558 ZNF559 ZNF559-ZNF177 ZNF560 ZNF561 ZNF561-AS1 ZNF564 ZNF565 ZNF569 ZNF56P ZNF570 ZNF573 ZNF574 ZNF575
ZNF576 ZNF580 ZNF581 ZNF582 ZNF582-DT ZNF583 ZNF584 ZNF589 ZNF593 ZNF594 ZNF594-DT ZNF596 ZNF608 ZNF609 ZNF616 ZNF619 ZNF620 ZNF621 ZNF622 ZNF623 ZNF624 ZNF627 ZNF629 ZNF638 ZNF641
ZNF644 ZNF646 ZNF652 ZNF652-AS1 ZNF655 ZNF662 ZNF664 ZNF668 ZNF669 ZNF670 ZNF670-ZNF695 ZNF671 ZNF672 ZNF674 ZNF674-AS1 ZNF675 ZNF677 ZNF678 ZNF682 ZNF683 ZNF684 ZNF687 ZNF687-AS1 ZNF689 ZNF691
ZNF691-DT ZNF692 ZNF692-DT ZNF695 ZNF696 ZNF697 ZNF699 ZNF70 ZNF700 ZNF704 ZNF706 ZNF710 ZNF710-AS1 ZNF713 ZNF721 ZNF740 ZNF746 ZNF747 ZNF747-DT ZNF76 ZNF764 ZNF767P ZNF77 ZNF773 ZNF774
ZNF775 ZNF775-AS1 ZNF780A ZNF780B ZNF785 ZNF786 ZNF787 ZNF792 ZNF799 ZNF8 ZNF8-DT ZNF8-ERVK3-1 ZNF800 ZNF805 ZNF821 ZNF827 ZNF830 ZNF833P ZNF839 ZNF841 ZNF852 ZNF865 ZNF879 ZNF888 ZNF892
ZNF93 ZNFX1 ZNHIT1 ZNHIT2 ZNHIT3 ZNHIT6 ZNRD2 ZNRF1 ZNRF2 ZNRF3 ZP3 ZPBP2 ZPR1 ZRANB3 ZRSR2 ZSCAN12 ZSCAN16-AS1 ZSCAN20 ZSCAN21 ZSCAN23 ZSCAN30 ZSCAN31 ZSCAN5A ZSCAN5A-AS1 ZSCAN9
ZSWIM3 ZSWIM4 ZSWIM8 ZSWIM9 ZW10 ZWILCH ZWINT ZYG11B ZYX ZYXP1 ZZEF1 ZZZ3
